wholly ventralized embryo
Xenopus tropicalis, Xenbase phenotype annotations

A wholly ventralized embryo.

Identifier: XPO:0133344

Genes whose perturbation gives this phenotype (31):
- acbd6 (acyl-CoA binding domain containing 6): morpholino injection PMID:17112317
- arid4a (AT-rich interaction domain 4A): morpholino injection PMID:17112317
- atosa (atos homolog A): morpholino injection PMID:17112317
- bmp4 (bone morphogenetic protein 4): mRNA injection PMID:33149137
- chrd (chordin, gene 1): CRISPR PMID:33149137
- ctnnb1 (catenin beta 1): morpholino injection PMID:32894225
- dync1i2 (dynein, cytoplasmic 1, intermediate chain 2): morpholino injection PMID:17112317
- eed (embryonic ectoderm development): morpholino injection PMID:17112317
- ext1 (exostosin glycosyltransferase 1): morpholino injection PMID:17112317
- hesx1 (HESX homeobox 1): morpholino injection PMID:17112317
- ing2 (inhibitor of growth family member 2): morpholino injection PMID:17112317
- inhbb (inhibin subunit beta B): morpholino injection PMID:17112317
- itgb1 (integrin subunit beta 1): morpholino injection PMID:17112317
- mark2 (microtubule affinity regulating kinase 2): morpholino injection PMID:17112317
- mau2 (MAU2, sister chromatid cohesion factor): morpholino injection PMID:17112317
- nodal3 (nodal homolog 3, gene 1): morpholino injection PMID:17112317
- nog (noggin): CRISPR PMID:33149137
- nradd (neurotrophin receptor associated death domain): morpholino injection PMID:17112317
- pard3b (par-3 family cell polarity regulator beta): morpholino injection PMID:17112317
- pard6g (par-6 family cell polarity regulator gamma): morpholino injection PMID:17112317
- rspo2 (R-spondin 2): CRISPR PMID:33149137
- smad3 (SMAD family member 3): morpholino injection PMID:17112317
- smad7 (SMAD family member 7): morpholino injection PMID:17112317
- spice1 (spindle and centriole associated protein 1): morpholino injection PMID:17112317
- st13 (ST13, Hsp70 interacting protein): morpholino injection PMID:17112317
- tbx6 (T-box 6): morpholino injection PMID:17112317
- tsg101 (tumor susceptibility 101): morpholino injection PMID:17112317
- vegt (vegt protein): morpholino injection PMID:17112317
- wnt5b (Wnt family member 5B): morpholino injection PMID:17112317
- zmynd11 (zinc finger MYND-type containing 11): morpholino injection PMID:17112317
- znf674 (zinc finger protein 674): morpholino injection PMID:17112317
